Organism: Homo sapiens
Source: GenCC gene-disease validity submissions

Genes (3):
- TUBB2B (tubulin beta 2B class IIb): supportive (autosomal dominant, Orphanet) PMID:26130693
- TUBA1A (tubulin alpha 1a): supportive (autosomal dominant, Orphanet) PMID:26130693
- TUBB3 (tubulin beta 3 class III): supportive (autosomal dominant, Orphanet) PMID:26130693

Disease: tubulinopathy-associated dysgyria
Identifier: MONDO:0018763
